Curated Gene Ontology annotations of one organism
Evidence codes: ISS sequence or structural similarity

removal of superoxide radicals (biological process, GO:0019430)
- MB (Myoglobin): involved in, ISS

nitrite reductase activity (molecular function, GO:0098809)
- MB: enables, ISS

oxygen carrier activity (molecular function, GO:0005344)
- MB: enables, ISS

peroxidase activity (molecular function, GO:0004601)
- MB: enables, ISS

cytoplasm (cellular component, GO:0005737)
- SRY (Sex-determining region Y protein): located in, ISS

mitochondrial inner membrane (cellular component, GO:0005743)
- MT-CYB (Cytochrome b): located in, ISS

nuclear speck (cellular component, GO:0016607)
- SRY: located in, ISS

nucleus (cellular component, GO:0005634)
- SRY: located in, ISS

sarcoplasm (cellular component, GO:0016528)
- MB: located in, ISS

Organism: Peponocephala electra
